Gene set: hepatocyte growth factor receptor signaling pathway
Species: Homo sapiens
Database: Harmonizome dataset GO Biological Process Annotations 2025
Description: The series of molecular signals generated as a consequence of the hepatocyte growth factor receptor binding to one of its physiological ligands. (Gene Ontology, GO_0048012)
Link: http://amigo.geneontology.org/amigo/term/GO:0048012
Set type: biological process
Association: gene-biological process associations from curated gene annotations
Measurement: association by literature curation

Genes (7):
BCAR1, MUC20, NRP1, PKN1, RNASE1, SOS1, STMN1
